Organism: Homo sapiens
Source: Harmonizome dataset HPO Gene-Disease Associations
Set type: phenotype
Association: gene-phenotype associations by mapping disease genes to disease phenotypes
Measurement: association by data aggregation

Genes (24):
FA2H, RRM2B, SLC19A3, PHOX2A, STUB1, RYR1, KIF21A, TUBB3, TWNK, VARS2, DNA2, SLC25A4, APTX, ACADS, OPA1, POLG, DNM2, MGME1, SLC52A3, POLG2, SALL4, ATXN3, MTM1, TYMP

Gene set: external ophthalmoplegia
Paralysis of the external ocular muscles. (Human Phenotype Ontology, HP_0000544)
Link: http://compbio.charite.de/hpoweb/showterm?id=HP:0000544
